Organism: Canis lupus familiaris
Source: Gene Ontology annotations
Aspect: biological process
Evidence codes: IBA biological aspect of ancestor; IEA electronic annotation

Genes annotated directly (2):
- ABHD12 (abhydrolase domain containing 12, lysophospholipase): involved in, IEA
- PRDX6 (peroxiredoxin 6): involved in, IEA

Genes annotated directly: involved in, IBA; IEA (9):
- GPCPD1 (glycerophosphocholine phosphodiesterase 1)
- GDPD1 (glycerophosphodiester phosphodiesterase domain containing 1)
- PLA2G4A (phospholipase A2 group IVA)
- GDPD3 (glycerophosphodiester phosphodiesterase domain containing 3)
- PLA2G4F (phospholipase A2 group IVF)
- PLA2G4B (phospholipase A2, group IVB (cytosolic))
- PLA2G4D (phospholipase A2 group IVD)
- PLA2G4E (phospholipase A2 group IVE)
- SMPD4 (sphingomyelin phosphodiesterase 4)

Further genes annotated to more specific terms (7):
ABHD12B ABHD16A ABHD16B ENPP2 PLA2G15 PLA2G7 PNPLA7

GO term: glycerophospholipid catabolic process
The chemical reactions and pathways resulting in the breakdown of glycerophospholipids, any derivative of glycerophosphate that contains at least one O-acyl, O-alkyl, or O-alkenyl group attached to the glycerol residue.
Identifier: GO:0046475
Synonyms: glycerophospholipid breakdown; glycerophospholipid catabolism; glycerophospholipid degradation; phosphoglyceride catabolic process; phosphoglyceride catabolism
Parent terms: is a glycerophospholipid metabolic process; is a phospholipid catabolic process; is a glycerolipid catabolic process
Child terms with annotated genes: phosphatidylserine catabolic process (4); phosphatidylcholine catabolic process (5); phosphatidylethanolamine catabolic process (1); platelet activating factor catabolic process (1)
